Organism: Mus musculus
Source: miEAA, GO Annotations indirect mature

microRNAs (26):
mmu-miR-30c-5p mmu-miR-329-3p mmu-miR-1188-5p mmu-miR-675-3p mmu-miR-297a-5p mmu-miR-30d-5p mmu-miR-466i-3p mmu-miR-30e-5p mmu-miR-511-3p mmu-miR-297b-5p mmu-miR-384-5p mmu-miR-466p-5p mmu-miR-362-3p mmu-miR-30b-5p mmu-miR-466i-5p mmu-miR-466k mmu-miR-466a-5p mmu-miR-466d-5p mmu-miR-876-3p mmu-miR-30a-5p mmu-miR-140-5p mmu-miR-466l-5p mmu-miR-297c-5p mmu-miR-466e-5p mmu-miR-1187
mmu-miR-1198-5p

microRNA set: interleukin-18 receptor complex (GO:0045092)
